tyrosine-tRNA ligase activity
Candidozyma auris, Gene Ontology annotations

Catalysis of the reaction: L-tyrosine + ATP + tRNA(Tyr) = L-tyrosyl-tRNA(Tyr) + AMP + diphosphate + 2 H+.

Identifier: GO:0004831
Synonyms: tyrosyl-tRNA synthetase activity
Parent terms: is a aminoacyl-tRNA ligase activity
Aspect: molecular function
Evidence codes: IEA electronic annotation

Genes annotated directly (2):
- CJI97_001191: enables, IEA
- CJI97_002458: enables, IEA
